Organism: Rattus norvegicus
Source: NCI-Nature Pathway Interaction Database, Enrichment Map gene sets
Note: members projected from human orthologs

Genes (58):
Aatf, Abl1, Atf2, Atf7, Bglap, Brd2, Cbx4, Ccna2, Ccnd1, Ccnd2, Ccnd3, Ccne1, Cdk2, Cdk4, Cdk6, Cdkn1a, Cdkn1b, Cdkn2a, Cebpa, Cebpb, Ckm, Crebbp, Csf2, Ctbp1, Dnmt1,
E2f1, E2f3, Elf1, Gsc, Hdac1, Hdac3, Jun, Mapk11, Mapk14, Mapk9, Mdm2, Mef2c, Met, Mitf, Myod1, Pax3, Pparg, Ppp2ca, Raf1, Rb1, Rbp2, Runx2, Sftpd, Sirt1, Skp2,
Smarca4, Smarcb1, Spi1, Suv39h1, Taf1, Tbp, Tgfb2, Ubtf

Pathway: Regulation of retinoblastoma protein
